Organism: Homo sapiens
Source: miEAA, miRTarBase mature

microRNAs (67):
hsa-miR-215-5p hsa-miR-224-3p hsa-miR-3929 hsa-miR-888-5p hsa-miR-8066 hsa-miR-634 hsa-miR-6832-3p hsa-miR-7108-5p hsa-miR-142-3p hsa-miR-15b-5p hsa-miR-891b hsa-miR-3613-3p hsa-miR-4307 hsa-miR-5584-5p hsa-miR-192-5p hsa-miR-218-5p hsa-miR-659-3p hsa-miR-545-3p hsa-miR-4490 hsa-miR-4691-3p hsa-miR-1226-3p hsa-miR-6838-5p hsa-miR-133a-5p hsa-miR-371b-5p hsa-miR-203a-3p
hsa-miR-33a-3p hsa-miR-4280 hsa-miR-4684-5p hsa-miR-4474-3p hsa-miR-4784 hsa-miR-4530 hsa-miR-485-5p hsa-miR-6873-5p hsa-miR-15a-5p hsa-miR-373-5p hsa-miR-195-5p hsa-miR-548o-3p hsa-miR-520f-5p hsa-miR-4478 hsa-miR-424-5p hsa-miR-192-3p hsa-miR-6833-3p hsa-miR-218-1-3p hsa-miR-4768-5p hsa-miR-16-5p hsa-miR-19b-1-5p hsa-miR-151a-5p hsa-miR-1323 hsa-miR-522-3p hsa-miR-8080
hsa-miR-3975 hsa-miR-3117-5p hsa-miR-616-5p hsa-miR-5190 hsa-miR-6792-5p hsa-miR-3679-3p hsa-miR-19b-2-5p hsa-miR-122b-5p hsa-miR-3150b-3p hsa-miR-497-5p hsa-miR-19a-5p hsa-miR-151b hsa-miR-2052 hsa-miR-510-3p hsa-miR-432-3p hsa-miR-211-5p hsa-miR-204-5p

microRNA set: SLC39A9
